Gene set: root culture
Species: Homo sapiens
Database: Harmonizome dataset TISSUES Text-mining Tissue Protein Expression Evidence Scores
Description: Generally excised root is cultured in liquid medium. The techniques of root culture give certain important informations such as nutritional requirements, infection by Rhizobium and nodulation and physiological activities, for example, production of alkaloids and nicotine. (BRENDA Tissue and Enzyme Source Ontology, BTO_0003987)
Set type: tissue
Association: protein-tissue associations from automated text-mining of biomedical literature
Measurement: association by text-mining

Genes (122):
- SEPTIN4 (septin 4)
- ABCB5 (ATP binding cassette subfamily B member 5)
- ST8SIA6 (ST8 alpha-N-acetyl-neuraminide alpha-2,8-sialyltransferase 6)
- RANBP3 (RAN binding protein 3)
- PAGE5 (PAGE family member 5)
- MGAT3 (beta-1,4-mannosyl-glycoprotein 4-beta-N-acetylglucosaminyltransferase)
- CYP2C8 (cytochrome P450 family 2 subfamily C member 8)
- ST3GAL3 (ST3 beta-galactoside alpha-2,3-sialyltransferase 3)
- CSPG4 (chondroitin sulfate proteoglycan 4)
- POLK (DNA polymerase kappa)
- PNMA1 (PNMA family member 1)
- TNFRSF10A (TNF receptor superfamily member 10a)
- UCN2 (urocortin 2)
- CDKN2A (cyclin dependent kinase inhibitor 2A)
- CYP2C19 (cytochrome P450 family 2 subfamily C member 19)
- MCAM (melanoma cell adhesion molecule)
- MLANA (melan-A)
- FDFT1 (farnesyl-diphosphate farnesyltransferase 1)
- FABP7 (fatty acid binding protein 7)
- CYP2C9 (cytochrome P450 family 2 subfamily C member 9)
- MT2A (metallothionein 2A)
- ITGAV (integrin subunit alpha V)
- FDPS (farnesyl diphosphate synthase)
- H2BC26 (H2B clustered histone 26)
- H2BC18 (H2B clustered histone 18)
- H2BC9 (H2B clustered histone 9)
- PDGFA (platelet derived growth factor subunit A)
- H2BC5 (H2B clustered histone 5)
- H2BC1 (H2B clustered histone 1)
- H2BC4 (H2B clustered histone 4)
- H2BC7 (H2B clustered histone 7)
- CYP1A2 (cytochrome P450 family 1 subfamily A member 2)
- LRBA (LPS responsive beige-like anchor protein)
- MC1R (melanocortin 1 receptor)
- CRK (CRK proto-oncogene, adaptor protein)
- SLC25A16 (solute carrier family 25 member 16)
- SRSF1 (serine and arginine rich splicing factor 1)
- CDH2 (cadherin 2)
- TYK2 (tyrosine kinase 2)
- ELAVL1 (ELAV like RNA binding protein 1)
- SOX10 (SRY-box transcription factor 10)
- PPIA (peptidylprolyl isomerase A)
- MGAT5 (alpha-1,6-mannosylglycoprotein 6-beta-N-acetylglucosaminyltransferase)
- CXCL8 (C-X-C motif chemokine ligand 8)
- GAPDH (glyceraldehyde-3-phosphate dehydrogenase)
- F10 (coagulation factor X)
- PAX3 (paired box 3)
- MITF (melanocyte inducing transcription factor)
- CCND3 (cyclin D3)
- TIMP3 (TIMP metallopeptidase inhibitor 3)
- ITGB1 (integrin subunit beta 1)
- BSG (basigin (Ok blood group))
- CDK6 (cyclin dependent kinase 6)
- DKK1 (dickkopf Wnt signaling pathway inhibitor 1)
- ANXA2 (annexin A2)
- ABCB1 (ATP binding cassette subfamily B member 1)
- HPD (4-hydroxyphenylpyruvate dioxygenase)
- LGALS7 (galectin 7)
- IFNG (interferon gamma)
- RB1 (RB transcriptional corepressor 1)
- LAMP1 (lysosome associated membrane protein 1)
- SP1 (Sp1 transcription factor)
- SGCD (sarcoglycan delta)
- LUM (lumican)
- CLNK (cytokine dependent hematopoietic cell linker)
- STAT3 (signal transducer and activator of transcription 3)
- CTNNB1 (catenin beta 1)
- ZFYVE1 (zinc finger FYVE-type containing 1)
- HMGA1 (high mobility group AT-hook 1)
- CYP2D7 (cytochrome P450 family 2 subfamily D member 7 (gene/pseudogene))
- PANX3 (pannexin 3)
- BMP7 (bone morphogenetic protein 7)
- FN1 (fibronectin 1)
- CYP2D6 (cytochrome P450 family 2 subfamily D member 6 (gene/pseudogene))
- MYC (MYC proto-oncogene, bHLH transcription factor)
- TECR (trans-2,3-enoyl-CoA reductase)
- PANX2 (pannexin 2)
- HMGCR (3-hydroxy-3-methylglutaryl-CoA reductase)
- CASD1 (CAS1 domain sialic acid O acetyltransferase 1)
- SRM (spermidine synthase)
- TRAF2 (TNF receptor associated factor 2)
- KHDRBS3 (KH RNA binding domain containing, signal transduction associated 3)
- GUSB (glucuronidase beta)
- LSS (lanosterol synthase)
- CYP4V2 (cytochrome P450 family 4 subfamily V member 2)
- ODC1 (ornithine decarboxylase 1)
- KLF6 (KLF transcription factor 6)
- DHX9 (DExH-box helicase 9)
- B4GALNT2 (beta-1,4-N-acetyl-galactosaminyltransferase 2 (SID blood group))
- DDC (dopa decarboxylase)
- PANX1 (pannexin 1)
- TAT (tyrosine aminotransferase)
- KIR2DL3 (killer cell immunoglobulin like receptor, two Ig domains and long cytoplasmic tail 3)
- EN1 (engrailed homeobox 1)
- KLHL27 (kelch like family member 27)
- KIR2DL1 (killer cell immunoglobulin like receptor, two Ig domains and long cytoplasmic tail 1)
- SCN2A (sodium voltage-gated channel alpha subunit 2)
- GLUL (glutamate-ammonia ligase)
- PNMA2 (PNMA family member 2)
- HBD (hemoglobin subunit delta)
- DECR1 (2,4-dienoyl-CoA reductase 1)
- PFN1 (profilin 1)
- WDHD1 (WD repeat and HMG-box DNA binding protein 1)
- GGPS1 (geranylgeranyl diphosphate synthase 1)
- HBB (hemoglobin subunit beta)
- UGT1A3 (UDP glucuronosyltransferase family 1 member A3)
- SLC35A2 (solute carrier family 35 member A2)
- CALR (calreticulin)
- IFNA2 (interferon alpha 2)
- POR (cytochrome p450 oxidoreductase)
- UGT1A7 (UDP glucuronosyltransferase family 1 member A7)
- UGT1A10 (UDP glucuronosyltransferase family 1 member A10)
- UGT1A5 (UDP glucuronosyltransferase family 1 member A5)
- UGT1A8 (UDP glucuronosyltransferase family 1 member A8)
- UGT1A4 (UDP glucuronosyltransferase family 1 member A4)
- CD9 (CD9 molecule)
- COL18A1 (collagen type XVIII alpha 1 chain)
- UGT1A9 (UDP glucuronosyltransferase family 1 member A9)
- IGHV3-30 (immunoglobulin heavy variable 3-30)
- UGT1A1 (UDP glucuronosyltransferase family 1 member A1)
- LOX (lysyl oxidase)
- ACHE (acetylcholinesterase (Yt blood group))
